Organism: Drosophila melanogaster
Source: FlyBase phenotype annotations (phenotypic class, or the anatomical structure affected)

Genes whose perturbation gives this phenotype (2):
- D (Dichaete): D<4> PMID:10852492
- ptc (patched): ptc<G20> (precursor) PMID:9102309; ptc<16> (precursor) PMID:9102309

Phenotype: campaniform sensillum of dorsal radius Sc25
Campaniform sensillum belonging to a more dispersed group of cells, distal to the Sc4d cells, on the dorsal side of the proximal radius of the adult wing. These cells belong to two distinct fields. The first has seven elliptical sensilla with low profile and with a socket (type 6), distributed in a round patch, with each sensillum between 2.5-3.0 micrometers in length (d.Rad.B). The second has around 17 circular sensilla, with low profile and without socket (type 4), with each sensillum between 2.5-3.5 micrometers in diameter (d.Rad.C).
Identifier: FBbt:00004345
Synonyms: d.Rad.B + d.Rad.C; sensillum campaniformium of dorsal radius Sc25
Parent terms: is a campaniform sensillum of proximal dorsal radius
